Triggering receptor expressed on monocytes 1 (TREM1)
Therapeutic Target Database, literature-reported target

Gene: Trem1
Synonyms: Trem1; TREM-1
Function: Stimulates neutrophil and monocyte-mediated inflammatory responses. Triggers release of pro-inflammatory chemokines and cytokines, as well as increased surface expression of cell activation markers. Amplifier of inflammatory responses that are triggered by bacterial and fungal infections and is a crucial mediator of septic shock.

Drugs by highest clinical status
Investigative: D-tartaric acid (inhibitor)
